Organism: Homo sapiens
Source: miEAA, miRWalk Organs mature

microRNAs (3):
hsa-miR-204-5p hsa-miR-29a-3p hsa-miR-1-3p

microRNA set: Eye
